regulation of long-term synaptic depression
Mus musculus, Gene Ontology annotations

Any process that modulates the frequency, rate or extent of long term synaptic depression.

Identifier: GO:1900452
Synonyms: regulation of long term synaptic depression
Parent terms: is a regulation of synaptic plasticity
Regulates: regulates long-term synaptic depression
Child terms with annotated genes: negative regulation of long-term synaptic depression (4); positive regulation of long-term synaptic depression (13)
Aspect: biological process
Evidence codes: IDA direct assay; IEA electronic annotation; IMP mutant phenotype; ISO sequence orthology

Genes annotated directly (9):
- Arc (activity regulated cytoskeletal-associated protein): involved in, IDA PMID:29264923
- Calm1 (calmodulin 1): involved in, IEA; ISO
- Calm2 (calmodulin 2): involved in, IEA
- Calm3 (calmodulin 3): involved in, IEA
- Dgki (diacylglycerol kinase, iota): acts upstream of or within, IMP PMID:21119615
- Fmr1 (fragile X messenger ribonucleoprotein 1): involved in, IEA
- Lrrc7 (leucine rich repeat containing 7): involved in, IMP PMID:22072671
- Shank3 (SH3 and multiple ankyrin repeat domains 3): involved in, IMP (occurs in hippocampal neuron) PMID:21795692
- Sorcs3 (sortilin-related VPS10 domain containing receptor 3): acts upstream of or within, IMP PMID:24069373

Genes annotated directly: involved in, ISO (7):
Cnr1 Iqsec2 Bcl2l1 Grm5 Gnal Gria2 Grin2b

Further genes annotated to more specific terms (13):
- Ntrk2 (neurotrophic tyrosine kinase, receptor, type 2)
- App (amyloid beta precursor protein)
- Adcy8 (adenylate cyclase 8)
- Adora1 (adenosine A1 receptor)
- Cbln1 (cerebellin 1 precursor protein)
- Stau2 (staufen double-stranded RNA binding protein 2)
- Pirb (paired Ig-like receptor B)
- Nr3c1 (nuclear receptor subfamily 3, group C, member 1)
- Ager (advanced glycosylation end product-specific receptor)
- Ppp1r9a (protein phosphatase 1, regulatory subunit 9A)
- Grid2 (glutamate receptor, ionotropic, delta 2)
- Kcnb1 (potassium voltage gated channel, Shab-related subfamily, member 1)
- Mapt (microtubule-associated protein tau)
